# response to molecule of bacterial origin

Organism: Danio rerio
Source: Gene Ontology annotations
Aspect: biological process
Evidence codes: IDA direct assay; IMP mutant phenotype

Any process that results in a change in state or activity of an organism (in terms of movement, secretion, enzyme production, gene expression, etc.) as a result of a stimulus by molecules of bacterial origin such as peptides derived from bacterial flagellin.

Genes annotated directly (4):
- il1b (interleukin 1, beta): acts upstream of or within, IDA PMID:19201835
- myd88 (MYD88 innate immune signal transduction adaptor): acts upstream of or within, IMP PMID:18954456
- il12a (interleukin 12a): acts upstream of or within, IDA PMID:19201835
- lta (lymphotoxin alpha (TNF superfamily, member 1)): acts upstream of or within, IDA PMID:19201835

Further genes annotated to more specific terms (29):
- acod1 (aconitate decarboxylase 1)
- cd248a (CD248 molecule, endosialin a)
- cd248b (CD248 molecule, endosialin b)
- cst14a.1 (cystatin 14a, tandem duplicate 1)
- cst14b.1 (cystatin 14b, tandem duplicate 1)
- cxcl11.8 (C-X-C motif chemokine ligand 11, tandem duplicate 8)
- cxcl8a (C-X-C motif chemokine ligand 8a)
- cxcl8b.1 (C-X-C motif chemokine ligand 8b, tandem duplicate 1)
- gpr84 (G protein-coupled receptor 84)
- il10 (interleukin 10)
- il17c (interleukin 17c)
- il17d (interleukin 17d)
- irak1 (interleukin 1 receptor associated kinase 1)
- irak3 (interleukin 1 receptor associated kinase 3)
- ldlra (low density lipoprotein receptor a)
- ly96 (lymphocyte antigen 96)
- ly97.2 (lymphocyte antigen 97, tandem duplicate 2)
- nod1 (nucleotide-binding oligomerization domain containing 1)
- nos1 (nitric oxide synthase 1 (neuronal))
- otud5a (OTU deubiquitinase 5a)
- psmb9a (proteasome 20S subunit beta 9a)
- ripk3 (receptor-interacting serine-threonine kinase 3)
- shpk (sedoheptulokinase)
- tet1 (tet methylcytosine dioxygenase 1)
- tet3 (tet methylcytosine dioxygenase 3)
- tlr4al (toll-like receptor 4a, like)
- tlr4ba (toll-like receptor 4b, duplicate a)
- tlr4bb (toll-like receptor 4b, duplicate b)
- traf6 (TNF receptor-associated factor 6)

Identifier: GO:0002237
Synonyms: response to bacteria associated molecule; response to bacterial associated molecule; response to bacterium associated molecule
Parent terms: is a response to external biotic stimulus; part of response to bacterium
Child terms with annotated genes: detection of molecule of bacterial origin (3); response to bacterial lipoprotein (2); response to peptidoglycan (1); response to lipopolysaccharide (29); cellular response to molecule of bacterial origin (19)
